# PMC9528698-NIHMS1835045-supplement-Supp Table 27 1.xlsx-TTN control-Gene TTN

Organism: Homo sapiens
Source: Enrichr library Rummagene kinases
Set type: gene sets mined from supplementary tables of open-access papers
Resource: https://rummagene.com/

Genes (149):
- FRMD4A (FERM domain containing 4A)
- FKBP5 (FKBP prolyl isomerase 5)
- BICC1 (BicC family RNA binding protein 1)
- NFASC (neurofascin)
- PIK3R1 (phosphoinositide-3-kinase regulatory subunit 1)
- ARHGEF7 (Rho guanine nucleotide exchange factor 7)
- PIK3CA (phosphatidylinositol-4,5-bisphosphate 3-kinase catalytic subunit alpha)
- HBD (hemoglobin subunit delta)
- SAMHD1 (SAM and HD domain containing deoxynucleoside triphosphate triphosphohydrolase 1)
- ZFAND5 (zinc finger AN1-type containing 5)
- CTDSPL (CTD small phosphatase like)
- CENPC (centromere protein C)
- FBXO32 (F-box protein 32)
- CPEB3 (cytoplasmic polyadenylation element binding protein 3)
- GATA6 (GATA binding protein 6)
- PRR16 (proline rich 16)
- TBC1D1 (TBC1 domain family member 1)
- SPTBN1 (spectrin beta, non-erythrocytic 1)
- NLGN4Y (neuroligin 4 Y-linked)
- LAMB1 (laminin subunit beta 1)
- SLC6A1 (solute carrier family 6 member 1)
- MERTK (MER proto-oncogene, tyrosine kinase)
- ARHGAP10 (Rho GTPase activating protein 10)
- AFF3 (ALF transcription elongation factor 3)
- PICALM (phosphatidylinositol binding clathrin assembly protein)
- SLC1A3 (solute carrier family 1 member 3)
- RARS2 (arginyl-tRNA synthetase 2, mitochondrial)
- ZNF483 (zinc finger protein 483)
- USP24 (ubiquitin specific peptidase 24)
- NPPA (natriuretic peptide A)
- PARD3B (par-3 family cell polarity regulator beta)
- TMTC1 (transmembrane O-mannosyltransferase targeting cadherins 1)
- TFPT (TCF3 fusion partner)
- NPPB (natriuretic peptide B)
- PTPN14 (protein tyrosine phosphatase non-receptor type 14)
- RERG (RAS like estrogen regulated growth inhibitor)
- FLT1 (fms related receptor tyrosine kinase 1)
- TOX2 (TOX high mobility group box family member 2)
- TMEM116 (transmembrane protein 116)
- FHL5 (four and a half LIM domains 5)
- TOGARAM2 (TOG array regulator of axonemal microtubules 2)
- PTPN13 (protein tyrosine phosphatase non-receptor type 13)
- DNAI4 (dynein axonemal intermediate chain 4)
- RAPGEF5 (Rap guanine nucleotide exchange factor 5)
- MTSS1 (MTSS I-BAR domain containing 1)
- SDK1 (sidekick cell adhesion molecule 1)
- JAK1 (Janus kinase 1)
- MAP2K6 (mitogen-activated protein kinase kinase 6)
- TSC22D3 (TSC22 domain family member 3)
- ANKS1A (ankyrin repeat and sterile alpha motif domain containing 1A)
- FGF14 (fibroblast growth factor 14)
- KANK1 (KN motif and ankyrin repeat domains 1)
- GCNT4 (glucosaminyl (N-acetyl) transferase 4)
- CCDC88A (coiled-coil and HOOK domain protein 88A)
- ZBTB16 (zinc finger and BTB domain containing 16)
- P2RY14 (purinergic receptor P2Y14)
- PLXNA2 (plexin A2)
- ELF1 (E74 like ETS transcription factor 1)
- ATP10D (ATPase phospholipid transporting 10D (putative))
- SPSB1 (splA/ryanodine receptor domain and SOCS box containing 1)
- CPM (carboxypeptidase M)
- RASAL2 (RAS protein activator like 2)
- LARGE1 (LARGE xylosyl- and glucuronyltransferase 1)
- AGAP1 (ArfGAP with GTPase domain, ankyrin repeat and PH domain 1)
- PPP1CB (protein phosphatase 1 catalytic subunit beta)
- CCDC68 (coiled-coil domain containing 68)
- RCAN2 (regulator of calcineurin 2)
- PALLD (palladin, cytoskeletal associated protein)
- UPB1 (beta-ureidopropionase 1)
- SNX31 (sorting nexin 31)
- DOK6 (docking protein 6)
- FIGN (fidgetin, microtubule severing factor)
- EGFR (epidermal growth factor receptor)
- PRELID2 (PRELI domain containing 2)
- PID1 (phosphotyrosine interaction domain containing 1)
- PTPRG (protein tyrosine phosphatase receptor type G)
- SPACA5 (sperm acrosome associated 5)
- KLHL29 (kelch like family member 29)
- APBA1 (amyloid beta precursor protein binding family A member 1)
- SPACA5B (sperm acrosome associated 5B)
- MOB3B (MOB kinase activator 3B)
- TPM1 (tropomyosin 1)
- DDX60 (DExD/H-box helicase 60)
- STK39 (serine/threonine kinase 39)
- AGAP3 (ArfGAP with GTPase domain, ankyrin repeat and PH domain 3)
- TOP1 (DNA topoisomerase I)
- SLC38A11 (solute carrier family 38 member 11)
- FOSB (FosB proto-oncogene, AP-1 transcription factor subunit)
- CNNM2 (cyclin and CBS domain divalent metal cation transport mediator 2)
- CARMIL1 (capping protein regulator and myosin 1 linker 1)
- SLC39A11 (solute carrier family 39 member 11)
- ITGA4 (integrin subunit alpha 4)
- BCL6 (BCL6 transcription repressor)
- PTEN (phosphatase and tensin homolog)
- NLGN4X (neuroligin 4 X-linked)
- ADGRF5 (adhesion G protein-coupled receptor F5)
- PREX2 (phosphatidylinositol-3,4,5-trisphosphate dependent Rac exchange factor 2)
- MOK (MOK protein kinase)
- MAP3K5 (mitogen-activated protein kinase kinase kinase 5)
- SCN3A (sodium voltage-gated channel alpha subunit 3)
- ANKRD6 (ankyrin repeat domain 6)
- LAMA2 (laminin subunit alpha 2)
- CABLES1 (Cdk5 and Abl enzyme substrate 1)
- ARHGAP24 (Rho GTPase activating protein 24)
- TIPARP (TCDD inducible poly(ADP-ribose) polymerase)
- TMC7 (transmembrane channel like 7)
- SCN7A (sodium voltage-gated channel alpha subunit 7)
- BMP2 (bone morphogenetic protein 2)
- DENND3 (DENN domain containing 3)
- LDB3 (LIM domain binding 3)
- GPCPD1 (glycerophosphocholine phosphodiesterase 1)
- RAPGEF2 (Rap guanine nucleotide exchange factor 2)
- GRB10 (growth factor receptor bound protein 10)
- RTTN (rotatin)
- GAB1 (GRB2 associated binding protein 1)
- EXT1 (exostosin glycosyltransferase 1)
- MB (myoglobin)
- PLD5 (phospholipase D family member 5)
- AFF2 (ALF transcription elongation factor 2)
- BCAT1 (branched chain amino acid transaminase 1)
- MAP3K7CL (MAP3K7 C-terminal like)
- FRAS1 (Fraser extracellular matrix complex subunit 1)
- TMEM50B (transmembrane protein 50B)
- RNF115 (ring finger protein 115)
- SLC38A2 (solute carrier family 38 member 2)
- FILIP1 (filamin A interacting protein 1)
- ATP10A (ATPase phospholipid transporting 10A (putative))
- ELN (elastin)
- EZR (ezrin)
- LMO3 (LIM domain only 3)
- ABCA5 (ATP binding cassette subfamily A member 5)
- IRAK3 (interleukin 1 receptor associated kinase 3)
- ARHGAP44 (Rho GTPase activating protein 44)
- PLXDC2 (plexin domain containing 2)
- RNF180 (ring finger protein 180)
- NAP1L1 (nucleosome assembly protein 1 like 1)
- KIF13A (kinesin family member 13A)
- PELI2 (pellino E3 ubiquitin protein ligase family member 2)
- CERS6 (ceramide synthase 6)
- FOXO3 (forkhead box O3)
- SLN (sarcolipin)
- CLMN (calmin)
- HBB (hemoglobin subunit beta)
- ZNF704 (zinc finger protein 704)
- NNMT (nicotinamide N-methyltransferase)
- FUT8 (fucosyltransferase 8)
- LGI4 (leucine rich repeat LGI family member 4)
- ARL15 (ARF like GTPase 15)
- KALRN (kalirin RhoGEF kinase)

Study: PMC9528698
